positive regulation of dendritic cell differentiation (GO:2001200)
Homo sapiens, miEAA, GO Annotations indirect mature

microRNAs (177):
hsa-miR-6890-3p, hsa-miR-20a-5p, hsa-miR-548x-3p, hsa-miR-302c-3p, hsa-miR-648, hsa-miR-512-3p, hsa-miR-1976, hsa-miR-5196-3p, hsa-miR-520g-3p, hsa-miR-548ae-3p, hsa-miR-1200, hsa-miR-193b-3p, hsa-miR-526b-3p, hsa-miR-212-5p, hsa-miR-4673, hsa-miR-6506-5p, hsa-miR-92a-3p, hsa-miR-302b-5p, hsa-miR-557, hsa-miR-891b, hsa-let-7g-3p, hsa-miR-548e-3p, hsa-miR-34a-5p, hsa-miR-142-3p, hsa-miR-3680-3p,
hsa-miR-4668-5p, hsa-miR-4682, hsa-miR-571, hsa-miR-195-5p, hsa-miR-302e, hsa-miR-200a-3p, hsa-miR-6868-3p, hsa-miR-4727-3p, hsa-miR-150-5p, hsa-miR-6741-3p, hsa-miR-4798-5p, hsa-miR-374c-3p, hsa-miR-141-5p, hsa-miR-3152-3p, hsa-miR-595, hsa-miR-548am-3p, hsa-miR-5000-3p, hsa-miR-106a-3p, hsa-miR-4733-3p, hsa-miR-302a-3p, hsa-miR-181b-5p, hsa-miR-507, hsa-miR-6749-3p, hsa-miR-6515-3p, hsa-miR-20b-5p,
hsa-miR-4436a, hsa-let-7a-2-3p, hsa-miR-660-3p, hsa-miR-619-5p, hsa-miR-4324, hsa-miR-4744, hsa-miR-744-5p, hsa-miR-302d-3p, hsa-miR-4252, hsa-miR-4460, hsa-miR-153-3p, hsa-miR-22-3p, hsa-miR-4284, hsa-miR-548aj-3p, hsa-miR-520c-3p, hsa-miR-3677-5p, hsa-miR-670-3p, hsa-miR-4757-5p, hsa-miR-6727-3p, hsa-miR-191-3p, hsa-miR-4707-3p, hsa-miR-1307-3p, hsa-miR-6878-3p, hsa-miR-877-3p, hsa-miR-548a-3p,
hsa-miR-4485-5p, hsa-miR-6792-3p, hsa-miR-642b-3p, hsa-miR-6744-3p, hsa-miR-642a-3p, hsa-miR-1247-3p, hsa-miR-1281, hsa-miR-372-3p, hsa-miR-5193, hsa-miR-219a-1-3p, hsa-miR-452-3p, hsa-miR-1913, hsa-miR-148b-3p, hsa-miR-548ar-3p, hsa-miR-100-5p, hsa-miR-548ah-3p, hsa-miR-328-3p, hsa-miR-218-5p, hsa-miR-424-3p, hsa-miR-324-3p, hsa-miR-520e-3p, hsa-miR-1248, hsa-miR-6809-5p, hsa-miR-17-5p, hsa-miR-10a-5p,
hsa-miR-1-3p, hsa-miR-6790-3p, hsa-miR-652-3p, hsa-miR-320a-3p, hsa-miR-3174, hsa-miR-6798-5p, hsa-miR-6829-3p, hsa-miR-1911-3p, hsa-miR-3177-5p, hsa-miR-373-3p, hsa-miR-4778-3p, hsa-miR-4424, hsa-miR-16-5p, hsa-miR-5589-5p, hsa-miR-4772-3p, hsa-let-7e-5p, hsa-miR-186-3p, hsa-miR-548aq-3p, hsa-miR-520d-3p, hsa-let-7b-5p, hsa-miR-335-5p, hsa-miR-4699-3p, hsa-miR-520h, hsa-miR-1237-3p, hsa-miR-4638-5p,
hsa-miR-6753-5p, hsa-miR-4793-5p, hsa-miR-4691-5p, hsa-miR-6072, hsa-miR-6870-3p, hsa-miR-548u, hsa-miR-122-3p, hsa-miR-7161-5p, hsa-miR-302b-3p, hsa-miR-106b-5p, hsa-miR-4722-3p, hsa-miR-18a-3p, hsa-miR-181d-5p, hsa-miR-129-5p, hsa-miR-148a-3p, hsa-miR-1304-3p, hsa-miR-1236-3p, hsa-miR-548j-3p, hsa-miR-21-5p, hsa-let-7g-5p, hsa-miR-4645-5p, hsa-miR-520a-3p, hsa-miR-6807-5p, hsa-miR-1183, hsa-miR-6881-3p,
hsa-miR-205-5p, hsa-miR-6778-3p, hsa-miR-106a-5p, hsa-miR-1179, hsa-miR-26b-5p, hsa-miR-450b-5p, hsa-miR-4731-5p, hsa-miR-6747-3p, hsa-miR-548f-3p, hsa-miR-544b, hsa-miR-4275, hsa-miR-548az-3p, hsa-miR-520b-3p, hsa-miR-302d-5p, hsa-miR-548av-3p, hsa-miR-4509, hsa-miR-6821-3p, hsa-miR-4742-5p, hsa-miR-6891-3p, hsa-miR-5089-5p, hsa-miR-4433b-3p, hsa-miR-8084, hsa-miR-6791-3p, hsa-miR-519d-3p, hsa-miR-193a-3p,
hsa-miR-93-5p, hsa-miR-128-3p
